Organism: Homo sapiens
Source: Harmonizome dataset Reactome Pathways 2014
Set type: pathway

Genes (85):
- ACTN1 (actinin alpha 1)
- AFDN (afadin, adherens junction formation factor)
- ARHGEF6 (Rac/Cdc42 guanine nucleotide exchange factor 6)
- CADM1 (cell adhesion molecule 1)
- CADM2 (cell adhesion molecule 2)
- CADM3 (cell adhesion molecule 3)
- CD151 (CD151 molecule (Raph blood group))
- CDH1 (cadherin 1)
- CDH10 (cadherin 10)
- CDH11 (cadherin 11)
- CDH12 (cadherin 12)
- CDH13 (cadherin 13)
- CDH15 (cadherin 15)
- CDH17 (cadherin 17)
- CDH18 (cadherin 18)
- CDH2 (cadherin 2)
- CDH24 (cadherin 24)
- CDH3 (cadherin 3)
- CDH4 (cadherin 4)
- CDH5 (cadherin 5)
- CDH6 (cadherin 6)
- CDH7 (cadherin 7)
- CDH8 (cadherin 8)
- CDH9 (cadherin 9)
- CLDN1 (claudin 1)
- CLDN10 (claudin 10)
- CLDN11 (claudin 11)
- CLDN12 (claudin 12)
- CLDN14 (claudin 14)
- CLDN15 (claudin 15)
- CLDN16 (claudin 16)
- CLDN17 (claudin 17)
- CLDN18 (claudin 18)
- CLDN19 (claudin 19)
- CLDN2 (claudin 2)
- CLDN20 (claudin 20)
- CLDN22 (claudin 22)
- CLDN23 (claudin 23)
- CLDN3 (claudin 3)
- CLDN4 (claudin 4)
- CLDN5 (claudin 5)
- CLDN6 (claudin 6)
- CLDN7 (claudin 7)
- CLDN8 (claudin 8)
- CLDN9 (claudin 9)
- COL17A1 (collagen type XVII alpha 1 chain)
- CRB3 (crumbs cell polarity complex component 3)
- CTNNA1 (catenin alpha 1)
- CTNNB1 (catenin beta 1)
- CTNND1 (catenin delta 1)
- DST (dystonin)
- F11R (F11 receptor)
- FBLIM1 (filamin binding LIM protein 1)
- FERMT2 (FERM domain containing kindlin 2)
- FLNA (filamin A)
- FLNC (filamin C)
- ILK (integrin linked kinase)
- ITGA6 (integrin subunit alpha 6)
- ITGB1 (integrin subunit beta 1)
- ITGB4 (integrin subunit beta 4)
- JUP (junction plakoglobin)
- LAMA3 (laminin subunit alpha 3)
- LAMB3 (laminin subunit beta 3)
- LAMC2 (laminin subunit gamma 2)
- LIMS1 (LIM zinc finger domain containing 1)
- LIMS2 (LIM zinc finger domain containing 2)
- NECTIN1 (nectin cell adhesion molecule 1)
- NECTIN2 (nectin cell adhesion molecule 2)
- NECTIN3 (nectin cell adhesion molecule 3)
- NECTIN4 (nectin cell adhesion molecule 4)
- PALS1 (protein associated with LIN7 1, MAGUK p55 family member)
- PARD3 (par-3 family cell polarity regulator)
- PARD6A (par-6 family cell polarity regulator alpha)
- PARD6B (par-6 family cell polarity regulator beta)
- PARD6G (par-6 family cell polarity regulator gamma)
- PARVA (parvin alpha)
- PARVB (parvin beta)
- PATJ (PATJ crumbs cell polarity complex component)
- PLEC (plectin)
- PRKCI (protein kinase C iota)
- PVR (PVR cell adhesion molecule)
- PXN (paxillin)
- RSU1 (Ras suppressor protein 1)
- TESK1 (testis associated actin remodelling kinase 1)
- VASP (vasodilator stimulated phosphoprotein)

Set: Cell junction organization
A process that is carried out at the cellular level which results in the assembly, arrangement of constituent parts, or disassembly of a cell junction. A cell junction is a specialized region of connection between two cells or between a cell and the extracellular matrix. (Gene Ontology, GO_0034330)
Link: http://www.reactome.org/PathwayBrowser/#/R-HSA-446728
